Organism: Saccharomyces cerevisiae S288C
Source: Gene Ontology annotations
Aspect: molecular function
Evidence codes: IDA direct assay

Genes annotated directly (1):
- KTI11 (Kti11p): enables, IDA PMID:18021800

Further genes annotated to more specific terms (2):
ARH1, TAH18

GO term: oxidoreductase activity, acting on iron-sulfur proteins as donors
Catalysis of an oxidation-reduction (redox) reaction in which an iron-sulfur protein acts as a hydrogen or electron donor and reduces a hydrogen or electron acceptor.
Identifier: GO:0016730
Synonyms: oxidoreductase activity, acting on iron-sulphur proteins as donors
Parent terms: is a oxidoreductase activity
Child terms with annotated genes: oxidoreductase activity, acting on iron-sulfur proteins as donors, NAD or NADP as acceptor (2)
